# GO0001974 blood vessel remodeling

Organism: Homo sapiens
Source: miEAA, miRWalk GO mature

microRNAs (76):
- hsa-let-7b-5p
- hsa-let-7c-5p
- hsa-miR-1-3p
- hsa-miR-100-5p
- hsa-miR-101-3p
- hsa-miR-103a-3p
- hsa-miR-106b-3p
- hsa-miR-10a-5p
- hsa-miR-10b-5p
- hsa-miR-1180-3p
- hsa-miR-122-5p
- hsa-miR-1236-3p
- hsa-miR-124-3p
- hsa-miR-125a-5p
- hsa-miR-125b-5p
- hsa-miR-128-3p
- hsa-miR-129-5p
- hsa-miR-1296-5p
- hsa-miR-130a-3p
- hsa-miR-140-3p
- hsa-miR-141-3p
- hsa-miR-142-3p
- hsa-miR-148b-3p
- hsa-miR-149-5p
- hsa-miR-151a-5p
- hsa-miR-155-5p
- hsa-miR-16-5p
- hsa-miR-17-5p
- hsa-miR-181c-5p
- hsa-miR-185-5p
- hsa-miR-192-5p
- hsa-miR-193b-3p
- hsa-miR-194-5p
- hsa-miR-199a-5p
- hsa-miR-199b-5p
- hsa-miR-19a-3p
- hsa-miR-19b-3p
- hsa-miR-200c-3p
- hsa-miR-204-5p
- hsa-miR-20a-5p
- hsa-miR-21-5p
- hsa-miR-210-3p
- hsa-miR-215-5p
- hsa-miR-223-3p
- hsa-miR-26a-5p
- hsa-miR-26b-5p
- hsa-miR-27a-3p
- hsa-miR-296-5p
- hsa-miR-302c-3p
- hsa-miR-30a-5p
- hsa-miR-30c-5p
- hsa-miR-320a-3p
- hsa-miR-324-5p
- hsa-miR-330-5p
- hsa-miR-335-5p
- hsa-miR-346
- hsa-miR-34a-5p
- hsa-miR-365a-3p
- hsa-miR-374b-5p
- hsa-miR-375-3p
- hsa-miR-378a-3p
- hsa-miR-484
- hsa-miR-504-5p
- hsa-miR-615-3p
- hsa-miR-652-3p
- hsa-miR-7-5p
- hsa-miR-744-3p
- hsa-miR-744-5p
- hsa-miR-877-5p
- hsa-miR-9-5p
- hsa-miR-92a-3p
- hsa-miR-93-3p
- hsa-miR-93-5p
- hsa-miR-940
- hsa-miR-98-5p
- hsa-miR-99b-5p
